periventricular nucleus of ventral telencephalon
Danio rerio, Alliance of Genome Resources curated wild-type expression

Telencephalic nucleus which is in contact with the median ependymal lining of the ventricle and consists of the dorsal, ventral, supracommissural and postcommissural nuclei of the ventral telencephalon. From Neuroanatomy of the Zebrafish Brain.

Identifier: ZFA:0001666
Parent terms: is a telencephalic nucleus; part of ventral telencephalon
Child terms with annotated genes: dorsal nucleus of ventral telencephalon (69); ventral nucleus of ventral telencephalon (80); supracommissural nucleus of ventral telencephalon (10); postcommissural nucleus of ventral telencephalon (27)
Aspect: zebrafish anatomy

Genes expressed here (1):
- htr1d (5-hydroxytryptamine receptor 1D): (Adult, RNA in situ) PMID:31905199

Further genes annotated to more specific terms (93):
- adipor1a (adiponectin receptor 1a)
- adipor1b (adiponectin receptor 1b)
- adipor2 (adiponectin receptor 2)
- angpt1 (angiopoietin 1)
- anos1a (anosmin 1a)
- anos1b (anosmin 1b)
- auts2a (activator of transcription and developmental regulator AUTS2 a)
- bcl6aa (BCL6 transcription repressor aa)
- bpifcl (BPI fold containing family C, like)
- calb2b (calbindin 2b)
- crhb (corticotropin releasing hormone b)
- crhbp (corticotropin releasing hormone binding protein)
- cyp11a1.1 (cytochrome P450 family 11 subfamily A member 1, tandem duplicate 1)
- cyp11a1.2 (cytochrome P450 family 11 subfamily A member 1, tandem duplicate 2)
- cyp11c1 (cytochrome P450, family 11, subfamily C, polypeptide 1)
- cyp17a1 (cytochrome P450 family 17 subfamily A member 1)
- cyp17a2 (cytochrome P450, family 17, subfamily A, polypeptide 2)
- cyp21a2 (cytochrome P450 family 21 subfamily A member 2)
- dacha (dachshund a)
- dlx1a (distal-less homeobox 1a)
- dlx2a (distal-less homeobox 2a)
- dlx5a (distal-less homeobox 5a)
- dlx6a (distal-less homeobox 6a)
- dre-mir-153a (microRNA 153a)
- dre-mir-221 (microRNA 221)
- dre-mir-222 (microRNA 222)
- ednraa (endothelin receptor type Aa)
- fbrsl1 (fibrosin like 1)
- fdx1 (ferredoxin 1)
- fdx1b (ferredoxin 1b)
- fosab (Fos proto-oncogene, AP-1 transcription factor subunit b)
- foxj1a (forkhead box J1a)
- gad1b (glutamate decarboxylase 1b)
- gad2 (glutamate decarboxylase 2)
- gmfb (glia maturation factor, beta)
- grm1b (glutamate metabotropic receptor 1b)
- grm8a (glutamate metabotropic receptor 8a)
- grm8b (glutamate metabotropic receptor 8b)
- hcrt (hypocretin neuropeptide precursor)
- hrh3 (histamine receptor H3)
- hsd11b2 (hydroxysteroid 11-beta dehydrogenase 2)
- hsd3b1 (hydroxy-delta-5-steroid dehydrogenase, 3 beta- and steroid delta-isomerase 1)
- hsd3b2 (hydroxy-delta-5-steroid dehydrogenase, 3 beta- and steroid delta-isomerase 2)
- id1 (inhibitor of DNA binding 1, HLH protein)
- id2a (inhibitor of DNA binding 2a)
- id3 (inhibitor of DNA binding 3)
- id4 (inhibitor of DNA binding 4)
- isl1a (ISL LIM homeobox 1a)
- kcnk10a (potassium two pore domain channel subfamily K member 10a)
- kiss1ra (KISS1 receptor a)
- kiss2 (kisspeptin 2)
- letm1 (leucine zipper and EF-hand containing transmembrane protein 1)
- mdka (midkine a)
- mdkb (midkine b)
- mir92b (microRNA 92b)
- mt2 (metallothionein 2)
- mtbl (metallothionein-B-like)
- myclb (MYCL proto-oncogene, bHLH transcription factor b)
- nlgn1 (neuroligin 1)
- nlgn2a (neuroligin 2a)
- nlgn2b (neuroligin 2b)
- nlgn4xa (neuroligin 4 X-linked a)
- nlgn4xb (neuroligin 4 X-linked b)
- pcdh17 (protocadherin 17)
- pcdh19 (protocadherin 19)
- pgr (progesterone receptor)
- pmch (pro-melanin-concentrating hormone)
- pou3f1 (POU class 3 homeobox 1)
- pou3f3b (POU class 3 homeobox 3b)
- prdm12b (PR domain containing 12b)
- prdm16 (PR domain containing 16)
- prl2 (prolactin 2)
- prok2 (prokineticin 2)
- prr12a (proline rich 12a)
- prr12b (proline rich 12b)
- rbfox1 (RNA binding fox-1 homolog 1)
- septin3 (septin 3)
- septin5a (septin 5a)
- septin5b (septin 5b)
- six3b (SIX homeobox 3b)
- six6a (SIX homeobox 6a)
- slc2a3a (solute carrier family 2 member 3a)
- spred2b (sprouty related EVH1 domain containing 2b)
- tac1 (tachykinin precursor 1)
- tac3a (tachykinin precursor 3a)
- tafa2
- ucn1 (urocortin 1)
- vax1 (ventral anterior homeobox 1)
- zbtb18 (zinc finger and BTB domain containing 18)
- zic2a (zic family member 2 (odd-paired homolog, Drosophila), a)
- zic5 (Zic family zinc finger 5)
- zic6 (zic family member 6)
- znf536 (zinc finger protein 536)
